Organism: Xenopus tropicalis
Source: Alliance of Genome Resources disease annotations
Evidence codes: IEA electronic annotation

Associated genes (1):
- gnao1 (G protein subunit alpha o1): implicated via orthology, IEA based on GNAO1 (Hsa), Gnao1 (Mmu)

Disease: neurodevelopmental disorder with involuntary movements
A movement disease characterized by delayed psychomotor development and infantile or childhood onset of hyperkinetic involuntary movements, including chorea and athetosis that has material basis in heterozygous mutation of the GNAO1 gene on chromosome 16q13.
Identifier: DOID:0112276
Synonyms: NEDIM
Parent terms: is a autosomal dominant disease; is a movement disease; is a Neurodevelopmental Disorders
